# UNC13C

Organism: Homo sapiens
Source: miEAA, NPInter mature

microRNAs (17):
- hsa-miR-105-3p
- hsa-miR-1303
- hsa-miR-141-3p
- hsa-miR-186-3p
- hsa-miR-200a-3p
- hsa-miR-2052
- hsa-miR-297
- hsa-miR-3123
- hsa-miR-3133
- hsa-miR-34a-3p
- hsa-miR-34c-3p
- hsa-miR-4328
- hsa-miR-449a
- hsa-miR-449b-3p
- hsa-miR-449c-3p
- hsa-miR-586
- hsa-miR-641
